MRPL41 (Homo sapiens): relations recorded in curated interaction databases

MRPL41 interacts with AARS2 (BioGRID) [PMID 34079125]; ABCD3 (BioGRID) [PMID 22939629]; ABT1 (BioGRID) [PMID 33961781]; ACAD9 (BioGRID) [PMID 32877691]; ANLN (BioGRID) [PMID 31586073]; APOBEC3D (BioGRID) [PMID 33961781]; ATAD3A (IntAct) [PMID 22453275]; AUH (BioGRID) [PMID 32877691]; AURKAIP1 (IntAct/BioGRID) [PMID 29568061, 32737313]; AURKB (BioGRID) [PMID 31586073]; BCR (IntAct/BioGRID) [PMID 32707033]; BRD4 (BioGRID) [PMID 30554943]; BTRC (BioGRID) [PMID 25900982]; C1QBP (BioGRID) [PMID 32877691]; C8orf82 (BioGRID) [PMID 32877691]; CAND1 (IntAct/BioGRID) [PMID 21145461]; CCDC90B (BioGRID) [PMID 32877691]; CDK9 (BioGRID) [PMID 26209609]; CFTR (IntAct/BioGRID) [PMID 26618866]; CGAS (BioGRID) [PMID 30471916]; CHCHD1 (IntAct/BioGRID) [PMID 32737313, 32877691]; CLPP (BioGRID) [PMID 32628020]; COQ8A (IntAct/BioGRID) [PMID 32707033]; COX15 (BioGRID) [PMID 32877691]; COX4I1 (BioGRID) [PMID 34079125].
MRPL41 interacts with CS (BioGRID) [PMID 34079125]; DAP3 (IntAct) [PMID 32737313]; DDRGK1 (BioGRID) [PMID 32807901]; DNAJC15 (BioGRID) [PMID 33957083]; DYRK2 (IntAct) [PMID 32707033]; E2F4 (BioGRID) [PMID 35253629]; EFTUD2 (BioGRID) [PMID 28515276]; ESR2 (BioGRID) [PMID 29509190]; EXD2 (BioGRID) [PMID 32877691]; EXOSC5 (IntAct/BioGRID) [PMID 26496610]; FAHD1 (BioGRID) [PMID 33961781]; FAM3C (BioGRID) [PMID 22939629]; FASTKD2 (BioGRID) [PMID 32877691]; FASTKD3 (BioGRID) [PMID 32877691]; FASTKD5 (BioGRID) [PMID 32877691]; FLT1 (IntAct/BioGRID) [PMID 35384245]; FUBP1 (BioGRID) [PMID 22939629]; FZR1 (BioGRID) [PMID 33306668]; GADD45GIP1 (IntAct/BioGRID) [PMID 25278503, 28514442, 28892042, 32737313, 33961781]; GATD3 (BioGRID) [PMID 32877691]; GFM1 (IntAct/BioGRID) [PMID 32737313, 32877691]; GFM2 (BioGRID) [PMID 32877691]; GRSF1 (BioGRID) [PMID 32877691]; H1-7 (BioGRID) [PMID 33961781]; HEXIM1 (BioGRID) [PMID 29845934].
MRPL41 interacts with HINT2 (BioGRID) [PMID 32877691]; HNRNPA0 (BioGRID) [PMID 22939629]; HNRNPL (BioGRID) [PMID 26344197, 35271311]; HSCB (BioGRID) [PMID 33957083]; HSPD1 (IntAct/BioGRID) [PMID 29568061]; HTRA2 (IntAct/BioGRID) [PMID 31617661]; ILF3 (BioGRID) [PMID 22939629]; IMMP2L (IntAct/BioGRID) [PMID 31617661]; INS (BioGRID) [PMID 32457219]; KLF15 (IntAct/BioGRID) [PMID 35140242]; LARP7 (BioGRID) [PMID 29845934]; LRPPRC (BioGRID) [PMID 32877691]; LTN1 (BioGRID) [PMID 29540532]; MAFB (BioGRID) [PMID 31822558]; MALSU1 (IntAct/BioGRID) [PMID 28514442, 28892042, 33961781]; MAST1 (IntAct/BioGRID) [PMID 32707033]; MCU (BioGRID) [PMID 32877691]; MCUB (BioGRID) [PMID 32877691]; MDH2 (BioGRID) [PMID 32877691]; METTL15 (BioGRID) [PMID 32877691]; METTL17 (BioGRID) [PMID 32877691]; MGST3 (IntAct) [PMID 29568061]; MIEF1 (IntAct) [PMID 28892042]; MRM1 (BioGRID) [PMID 29568061]; MRPL1 (IntAct/BioGRID) [PMID 28514442, 33961781].
MRPL41 interacts with MRPL10 (IntAct/BioGRID) [PMID 22939629, 25278503, 28514442, 28892042, 32737313, 33961781]; MRPL11 (IntAct/BioGRID) [PMID 25278503, 28514442, 28892042, 32737313, 32877691, 33961781]; MRPL12 (IntAct/BioGRID) [PMID 22939629, 28514442, 32737313, 33961781]; MRPL13 (IntAct/BioGRID) [PMID 22939629, 24981860, 25278503, 28514442, 28892042, 32737313 and 1 more]; MRPL14 (IntAct/BioGRID) [PMID 25278503, 28514442, 28892042, 32737313]; MRPL15 (IntAct/BioGRID) [PMID 25278503, 28514442, 28892042, 32737313, 33961781]; MRPL16 (IntAct/BioGRID) [PMID 25278503, 28514442, 28892042, 32737313, 33961781]; MRPL17 (IntAct/BioGRID) [PMID 25278503, 28514442, 28892042, 32737313, 33961781]; MRPL18 (IntAct/BioGRID) [PMID 25278503, 28514442, 28892042, 33961781]; MRPL19 (IntAct/BioGRID) [PMID 25278503, 28514442, 28892042, 32737313, 33961781]; MRPL2 (IntAct/BioGRID) [PMID 25278503, 28892042, 32737313, 33961781]; MRPL20 (IntAct/BioGRID) [PMID 25278503, 28514442, 28892042, 32737313, 33961781]; MRPL21 (IntAct/BioGRID) [PMID 25278503, 28892042, 32737313, 33961781]; MRPL22 (IntAct/BioGRID) [PMID 25278503, 28514442, 28892042, 33961781]; MRPL23 (IntAct/BioGRID) [PMID 22939629, 24981860, 25278503, 28892042, 32737313, 33961781]; MRPL24 (IntAct/BioGRID) [PMID 24981860, 25278503, 28514442, 28892042, 32737313, 33961781]; MRPL27 (IntAct/BioGRID) [PMID 25278503, 28514442, 28892042, 32737313, 33961781]; MRPL28 (IntAct/BioGRID) [PMID 22939629, 24981860, 25278503, 28514442, 28892042, 32737313 and 1 more]; MRPL3 (IntAct/BioGRID) [PMID 22939629, 25278503, 28514442, 28892042, 32737313, 33961781]; MRPL30 (IntAct/BioGRID) [PMID 25278503, 28514442, 28892042, 32737313, 33961781]; MRPL32 (IntAct/BioGRID) [PMID 25278503, 28514442, 28892042, 32737313, 33961781]; MRPL33 (IntAct) [PMID 25278503, 28892042, 32737313]; MRPL34 (IntAct/BioGRID) [PMID 25278503, 28514442, 28892042, 32737313]; MRPL35 (IntAct/BioGRID) [PMID 25278503, 28514442, 28892042, 32737313, 33961781]; MRPL36 (IntAct) [PMID 25278503, 28892042, 32737313].
MRPL41 interacts with MRPL37 (IntAct/BioGRID) [PMID 22939629, 25278503, 28892042, 32737313, 33961781]; MRPL38 (IntAct/BioGRID) [PMID 25278503, 28514442, 28892042, 32737313, 33961781]; MRPL39 (IntAct/BioGRID) [PMID 25278503, 26186194, 28514442, 28892042, 32737313, 33961781]; MRPL4 (IntAct/BioGRID) [PMID 25278503, 26186194, 28514442, 28892042, 32737313, 33961781]; MRPL40 (IntAct/BioGRID) [PMID 25278503, 28514442, 28892042, 32737313, 33961781]; MRPL42 (IntAct/BioGRID) [PMID 22939629, 25278503, 28514442, 28892042, 32737313, 33961781]; MRPL43 (IntAct) [PMID 25278503, 28892042, 32737313]; MRPL44 (IntAct/BioGRID) [PMID 22939629, 25278503, 28514442, 28892042, 32737313, 33961781]; MRPL45 (IntAct/BioGRID) [PMID 25278503, 28514442, 28892042, 32737313, 33961781]; MRPL46 (IntAct/BioGRID) [PMID 25278503, 28514442, 28892042, 32737313, 33961781]; MRPL47 (IntAct/BioGRID) [PMID 24981860, 25278503, 26186194, 28514442, 28892042, 32737313 and 1 more]; MRPL48 (IntAct/BioGRID) [PMID 25278503, 28514442, 28892042, 32737313, 33961781]; MRPL49 (IntAct/BioGRID) [PMID 25278503, 28514442, 28892042, 32737313, 33961781]; MRPL50 (IntAct/BioGRID) [PMID 25278503, 26496610, 28514442, 28892042, 32737313, 33961781]; MRPL51 (IntAct/BioGRID) [PMID 22939629, 25278503, 28514442, 28892042, 32737313, 33961781]; MRPL52 (IntAct/BioGRID) [PMID 22939629, 25278503, 28892042, 33961781]; MRPL53 (IntAct/BioGRID) [PMID 25278503, 28892042, 32737313, 33961781]; MRPL54 (IntAct) [PMID 28892042, 32737313]; MRPL55 (IntAct/BioGRID) [PMID 22939629, 28514442, 28892042, 32737313, 33961781]; MRPL57 (IntAct/BioGRID) [PMID 25278503, 28514442, 28892042, 32737313, 33961781]; MRPL58 (IntAct/BioGRID) [PMID 20186120, 22939629, 25278503, 28514442, 28892042, 32737313 and 2 more]; MRPL9 (IntAct/BioGRID) [PMID 25278503, 26496610, 28514442, 28892042, 32737313, 33961781]; MRPS10 (IntAct) [PMID 32737313]; MRPS11 (IntAct) [PMID 32737313]; MRPS12 (IntAct/BioGRID) [PMID 32737313, 32877691].
MRPL41 interacts with MRPS14 (IntAct) [PMID 32737313]; MRPS15 (IntAct) [PMID 32737313]; MRPS16 (IntAct) [PMID 32737313]; MRPS17 (IntAct) [PMID 32737313]; MRPS18A (IntAct/BioGRID) [PMID 25278503, 28514442, 28892042, 32737313, 33961781]; MRPS18B (IntAct) [PMID 32737313]; MRPS18C (IntAct) [PMID 32737313]; MRPS2 (IntAct) [PMID 32737313]; MRPS21 (IntAct) [PMID 32737313]; MRPS22 (IntAct) [PMID 32737313]; MRPS23 (IntAct) [PMID 32737313]; MRPS24 (IntAct) [PMID 32737313]; MRPS25 (IntAct) [PMID 32737313]; MRPS26 (IntAct/BioGRID) [PMID 32737313, 32877691]; MRPS27 (IntAct) [PMID 32737313]; MRPS28 (IntAct/BioGRID) [PMID 22939629, 32737313]; MRPS30 (IntAct/BioGRID) [PMID 25278503, 26186194, 28514442, 28892042, 32737313, 33961781]; MRPS31 (IntAct) [PMID 32737313]; MRPS33 (IntAct) [PMID 32737313]; MRPS34 (IntAct/BioGRID) [PMID 24981860, 32737313]; MRPS35 (IntAct) [PMID 32737313]; MRPS5 (IntAct) [PMID 32737313]; MRPS6 (IntAct) [PMID 32737313]; MRPS7 (IntAct) [PMID 32737313]; MRPS9 (IntAct/BioGRID) [PMID 22939629, 32737313].
MRPL41 interacts with MRRF (BioGRID) [PMID 32877691]; MTERF3 (BioGRID) [PMID 32877691]; MTG1 (BioGRID) [PMID 32877691]; MTG2 (BioGRID) [PMID 32877691]; MTIF2 (BioGRID) [PMID 32877691]; MTIF3 (BioGRID) [PMID 32877691]; MTNAP1 (BioGRID) [PMID 32877691]; MTRES1 (BioGRID) [PMID 32877691]; MTRF1 (BioGRID) [PMID 32877691]; MTRF1L (BioGRID) [PMID 32877691]; MTRFR (BioGRID) [PMID 32877691]; MYC (BioGRID) [PMID 35013218]; MYCN (BioGRID) [PMID 35013218]; NBR1 (IntAct/BioGRID) [PMID 28514442, 33961781]; NDUFAB1 (IntAct) [PMID 28892042]; NFX1 (BioGRID) [PMID 31059266]; NGRN (BioGRID) [PMID 32877691]; NIN (BioGRID) [PMID 28718761]; NONO (BioGRID) [PMID 22939629]; NPM1 (BioGRID) [PMID 35271311]; NPM3 (BioGRID) [PMID 35271311]; NR3C1 (BioGRID) [PMID 31182584]; OGDH (BioGRID) [PMID 22939629]; PDHA1 (BioGRID) [PMID 34079125]; PDK1 (IntAct/BioGRID) [PMID 29568061].
MRPL41 interacts with PHB1 (BioGRID) [PMID 27025967]; PLEKHA4 (BioGRID) [PMID 31091453]; PLP2 (BioGRID) [PMID 22939629]; PMPCA (BioGRID) [PMID 32877691]; PMPCB (BioGRID) [PMID 32877691]; PREPL (IntAct/BioGRID) [PMID 28514442, 33961781]; PSKH1 (IntAct/BioGRID) [PMID 32707033]; PSKH2 (IntAct/BioGRID) [PMID 32707033]; PTCD3 (IntAct) [PMID 32737313]; RAB5IF (IntAct) [PMID 17353931]; RARA (BioGRID) [PMID 35271311]; RBMS2 (BioGRID) [PMID 33961781]; RC3H1 (BioGRID) [PMID 30209976]; RC3H2 (BioGRID) [PMID 30209976]; RECQL4 (BioGRID) [PMID 29229926]; RHOG (BioGRID) [PMID 31871319]; RIOX1 (IntAct/BioGRID) [PMID 24981860]; RPL10 (BioGRID) [PMID 33961781]; RPL13 (BioGRID) [PMID 33961781]; RPL19 (BioGRID) [PMID 33961781]; RPL35 (BioGRID) [PMID 33961781]; RPS8 (BioGRID) [PMID 33961781]; RPS9 (BioGRID) [PMID 33961781, 35831314]; RPUSD3 (BioGRID) [PMID 32877691]; RPUSD4 (BioGRID) [PMID 32877691].
MRPL41 interacts with SLIRP (BioGRID) [PMID 32877691]; SLX4 (IntAct) [PMID 19596235]; SMURF2 (IntAct) [PMID 18157088]; SMYD3 (IntAct/BioGRID) [PMID 24981860]; SNRNP70 (BioGRID) [PMID 29802200]; SOX2 (IntAct/BioGRID) [PMID 23667531, 34732716]; SRSF3 (BioGRID) [PMID 33961781]; SSBP1 (IntAct/BioGRID) [PMID 22453275, 32877691]; SURF6 (BioGRID) [PMID 33961781]; TACO1 (BioGRID) [PMID 32877691]; TBRG4 (BioGRID) [PMID 32877691]; TEFM (BioGRID) [PMID 32877691]; TFAM (IntAct/BioGRID) [PMID 22453275, 32877691]; TMED8 (IntAct/BioGRID) [PMID 32296183]; TMEM70 (BioGRID) [PMID 32877691]; TP53 (BioGRID) [PMID 23443559]; TRIM55 (BioGRID) [PMID 18157088]; TRIM63 (IntAct/BioGRID) [PMID 18157088]; TRMT61B (IntAct/BioGRID) [PMID 29568061]; TRUB2 (BioGRID) [PMID 32877691]; TSFM (BioGRID) [PMID 32877691]; TSR1 (BioGRID) [PMID 22939629]; TUBGCP4 (IntAct/BioGRID) [PMID 24981860]; TUFM (BioGRID) [PMID 32877691]; UFL1 (BioGRID) [PMID 32807901].
MRPL41 interacts with UHMK1 (IntAct/BioGRID) [PMID 32707033]; VIRMA (BioGRID) [PMID 29507755]; VWA8 (BioGRID) [PMID 32877691]; WIPI1 (BioGRID) [PMID 33499712]; YBX1 (BioGRID) [PMID 33961781]; ZC3H18 (BioGRID) [PMID 29298432].
MRPL41 is in a complex with DAP3 (CORUM) [PMID 14681386]; GADD45GIP1 (IntAct) [PMID 14681455, 25838379, 26789594, 27023846]; KGD4 (CORUM) [PMID 14681386]; LACTB (CORUM) [PMID 14681386]; MRPL1 (IntAct/CORUM) [PMID 14681386, 14681455, 25838379, 26789594, 27023846]; MRPL10 (IntAct/CORUM) [PMID 14681386, 14681455, 25838379, 26789594, 27023846]; MRPL11 (IntAct/CORUM) [PMID 14681386, 14681455, 25838379, 26789594, 27023846]; MRPL12 (IntAct/CORUM) [PMID 14681386, 14681455, 25838379, 26789594, 27023846]; MRPL13 (IntAct/CORUM) [PMID 14681386, 14681455, 25838379, 26789594, 27023846]; MRPL14 (IntAct/CORUM) [PMID 14681386, 14681455, 25838379, 26789594, 27023846]; MRPL15 (IntAct/CORUM) [PMID 14681386, 14681455, 25838379, 26789594, 27023846]; MRPL16 (IntAct/CORUM) [PMID 14681386, 14681455, 25838379, 26789594, 27023846]; MRPL17 (IntAct/CORUM) [PMID 14681386, 14681455, 25838379, 26789594, 27023846]; MRPL18 (IntAct/CORUM) [PMID 14681386, 14681455, 25838379, 26789594, 27023846]; MRPL19 (IntAct/CORUM) [PMID 14681386, 14681455, 25838379, 26789594, 27023846]; MRPL2 (IntAct/CORUM) [PMID 14681386, 14681455, 25838379, 26789594, 27023846]; MRPL20 (IntAct/CORUM) [PMID 14681386, 14681455, 25838379, 26789594, 27023846]; MRPL21 (IntAct/CORUM) [PMID 14681386, 14681455, 25838379, 26789594, 27023846]; MRPL22 (IntAct/CORUM) [PMID 14681386, 14681455, 25838379, 26789594, 27023846]; MRPL23 (IntAct/CORUM) [PMID 14681386, 14681455, 25838379, 26789594, 27023846]; MRPL24 (IntAct/CORUM) [PMID 14681386, 14681455, 25838379, 26789594, 27023846]; MRPL27 (IntAct/CORUM) [PMID 14681386, 14681455, 25838379, 26789594, 27023846]; MRPL28 (IntAct/CORUM) [PMID 14681386, 14681455, 25838379, 26789594, 27023846]; MRPL3 (IntAct/CORUM) [PMID 14681386, 14681455, 25838379, 26789594, 27023846]; MRPL30 (IntAct/CORUM) [PMID 14681386, 14681455, 25838379, 26789594, 27023846].
MRPL41 is in a complex with MRPL32 (IntAct/CORUM) [PMID 14681386, 14681455, 25838379, 26789594, 27023846]; MRPL33 (IntAct/CORUM) [PMID 14681386, 14681455, 25838379, 26789594, 27023846]; MRPL34 (IntAct/CORUM) [PMID 14681386, 14681455, 25838379, 26789594, 27023846]; MRPL35 (IntAct/CORUM) [PMID 14681386, 14681455, 25838379, 26789594, 27023846]; MRPL36 (IntAct/CORUM) [PMID 14681386, 14681455, 25838379, 26789594, 27023846]; MRPL37 (IntAct/CORUM) [PMID 14681386, 14681455, 25838379, 26789594, 27023846]; MRPL38 (IntAct/CORUM) [PMID 14681386, 14681455, 25838379, 26789594, 27023846]; MRPL39 (IntAct/CORUM) [PMID 14681386, 14681455, 25838379, 26789594, 27023846]; MRPL4 (IntAct/CORUM) [PMID 14681386, 14681455, 25838379, 26789594, 27023846]; MRPL40 (IntAct/CORUM) [PMID 14681386, 14681455, 25838379, 26789594, 27023846]; MRPL42 (IntAct/CORUM) [PMID 14681386, 14681455, 25838379, 26789594, 27023846]; MRPL43 (IntAct/CORUM) [PMID 14681386, 14681455, 25838379, 26789594, 27023846]; MRPL44 (IntAct/CORUM) [PMID 14681386, 14681455, 25838379, 26789594, 27023846]; MRPL45 (IntAct/CORUM) [PMID 14681386, 14681455, 25838379, 26789594, 27023846]; MRPL46 (IntAct/CORUM) [PMID 14681386, 14681455, 25838379, 26789594, 27023846]; MRPL47 (IntAct/CORUM) [PMID 14681386, 14681455, 25838379, 26789594, 27023846]; MRPL48 (IntAct/CORUM) [PMID 14681386, 14681455, 25838379, 26789594, 27023846]; MRPL49 (IntAct/CORUM) [PMID 14681386, 14681455, 25838379, 26789594, 27023846]; MRPL50 (IntAct/CORUM) [PMID 14681386, 14681455, 25838379, 26789594, 27023846]; MRPL51 (IntAct/CORUM) [PMID 14681386, 14681455, 25838379, 26789594, 27023846]; MRPL52 (IntAct/CORUM) [PMID 14681386, 14681455, 25838379, 26789594, 27023846]; MRPL53 (IntAct/CORUM) [PMID 14681386, 14681455, 25838379, 26789594, 27023846]; MRPL54 (IntAct/CORUM) [PMID 14681386, 14681455, 25838379, 26789594, 27023846]; MRPL55 (IntAct/CORUM) [PMID 14681386, 14681455, 25838379, 26789594, 27023846]; MRPL57 (IntAct) [PMID 14681455, 25838379, 26789594, 27023846].
MRPL41 is in a complex with MRPL58 (IntAct) [PMID 14681455, 25838379, 26789594, 27023846]; MRPL9 (IntAct/CORUM) [PMID 14681386, 14681455, 25838379, 26789594, 27023846]; MRPS10 (CORUM) [PMID 14681386]; MRPS11 (CORUM) [PMID 14681386]; MRPS12 (CORUM) [PMID 14681386]; MRPS14 (CORUM) [PMID 14681386]; MRPS15 (CORUM) [PMID 14681386]; MRPS16 (CORUM) [PMID 14681386]; MRPS17 (CORUM) [PMID 14681386]; MRPS18A (IntAct/CORUM) [PMID 14681386, 14681455, 25838379, 26789594, 27023846]; MRPS18B (CORUM) [PMID 14681386]; MRPS18C (CORUM) [PMID 14681386]; MRPS2 (CORUM) [PMID 14681386]; MRPS21 (CORUM) [PMID 14681386]; MRPS22 (CORUM) [PMID 14681386]; MRPS23 (CORUM) [PMID 14681386]; MRPS24 (CORUM) [PMID 14681386]; MRPS25 (CORUM) [PMID 14681386]; MRPS26 (CORUM) [PMID 14681386]; MRPS27 (CORUM) [PMID 14681386]; MRPS28 (CORUM) [PMID 14681386]; MRPS30 (IntAct/CORUM) [PMID 14681386, 14681455, 25838379, 26789594, 27023846]; MRPS31 (CORUM) [PMID 14681386]; MRPS33 (CORUM) [PMID 14681386]; MRPS34 (CORUM) [PMID 14681386].
MRPL41 is in a complex with MRPS35 (CORUM) [PMID 14681386]; MRPS5 (CORUM) [PMID 14681386]; MRPS6 (CORUM) [PMID 14681386]; MRPS7 (CORUM) [PMID 14681386]; MRPS9 (CORUM) [PMID 14681386].